monoubiquitinated protein deubiquitination
Gallus gallus, Gene Ontology annotations

The removal of the ubiquitin group from a monoubiquitinated protein.

Identifier: GO:0035520
Synonyms: monoubiquitinated protein deubiquitinylation; monoubiquitinated protein deubiquitylation
Parent terms: is a protein deubiquitination
Aspect: biological process
Evidence codes: IEA electronic annotation; ISS sequence or structural similarity

Genes annotated directly (5):
- USP16 (ubiquitin specific peptidase 16): involved in, IEA
- ATXN3 (ataxin 3): involved in, ISS
- USP47 (ubiquitin specific peptidase 47): involved in, ISS; IEA
- USP1 (ubiquitin specific peptidase 1): involved in, IEA
- BAP1 (BRCA1 associated protein 1): involved in, IEA
